GO term: regulation of Wnt signaling pathway, planar cell polarity pathway
Species: Bos taurus
Database: Gene Ontology annotations
Description: Any process that modulates the frequency, rate or extent of Wnt signaling pathway, planar cell polarity pathway.
Identifier: GO:2000095
Synonyms: regulation of PCP pathway; regulation of Wnt receptor signaling pathway, planar cell polarity pathway; regulation of Wnt receptor signalling pathway, planar cell polarity pathway; regulation of Wnt-activated signaling pathway, planar cell polarity pathway
Parent terms: is a regulation of non-canonical Wnt signaling pathway
Regulates: regulates Wnt signaling pathway, planar cell polarity pathway
Child terms with annotated genes: positive regulation of Wnt signaling pathway, planar cell polarity pathway (2)
Aspect: biological process
Evidence codes: IBA biological aspect of ancestor; IEA electronic annotation; ISS sequence or structural similarity

Genes annotated directly (4):
- ZNRF3 (zinc and ring finger 3): involved in, IEA
- DACT1 (dishevelled binding antagonist of beta catenin 1): involved in, IBA; IEA
- NPHP3 (nephrocystin 3): involved in, IEA
- SPEF1 (sperm flagellar 1): involved in, ISS

Further genes annotated to more specific terms (2):
- NKD1 (NKD inhibitor of WNT signaling pathway 1)
- PLEKHA4 (pleckstrin homology domain containing A4)
